Organism: Homo sapiens
Source: Harmonizome dataset HPO Gene-Disease Associations
Set type: phenotype
Association: gene-phenotype associations by mapping disease genes to disease phenotypes
Measurement: association by data aggregation

Genes (90):
ABCD3, AGPAT2, ALMS1, AR, ATIC, ATR, B3GLCT, BSCL2, CCNQ, CD96, CDC6, CDT1, CHD7, CHRNG, COX7B, CXCR4, CYP11B1, CYP19A1, DHCR24, DHCR7, ESCO2, FGFR2, FRAS1, FREM2, GABRD,
GATA4, GRIP1, HBB, HCCS, HDAC8, INSR, IRF6, KAT6B, KCNAB2, LIG4, LMNA, MAP3K1, MKS1, NDN, NIPBL, NR0B1, NR5A1, NSUN2, ORC1, ORC4, ORC6, PCNT, PDE4D, PEX1, PEX10,
PEX11B, PEX12, PEX13, PEX14, PEX16, PEX19, PEX2, PEX26, PEX3, PEX5, PEX6, POC1A, POR, PORCN, PRDM16, PRKAR1A, RAB18, RAB3GAP1, RAB3GAP2, RAD21, RIPK4, ROR2, SEMA3E, SETBP1, SKI,
SMC1A, SMC3, SNRPN, SRY, TALDO1, TBC1D20, TBX15, TNXB, TP63, UBE3B, UBR1, VAMP7, WNT5A, WT1, WWOX

Gene set: abnormality of female external genitalia
An abnormality of the female external genitalia. (Human Phenotype Ontology, HP_0000055)
Link: http://compbio.charite.de/hpoweb/showterm?id=HP:0000055
